Gene list: mantle zone of PPaA
Species: Mus musculus (genes given as human orthologs)
Database: Harmonizome dataset Allen Brain Atlas Adult Mouse Brain Tissue Gene Expression Profiles
Set type: tissue
Association: gene-tissue associations by differential expression of gene across tissues
Measurement: gene expression by in situ hybridization

High expression (132):
GALNT5, MYBPH, ICE2, CLDND2, CPA3, OTOP3, SLC22A15, EPO, ITGB6, VMO1, PMCH, KRT8, EEF2KMT, UCN3, HCRT, LY96, IFI44L, TRPM1, ANKRD2, EFCAB9, WFDC5, IBA57, GPR50, S100G, TECTA,
GPX1, HTRA4, NAPEPLD, GRPEL2, TLR9, CAMSAP1, NENF, BMPER, OTP, CLEC1B, PUSL1, WNT3A, OXT, FRMPD2, IL27RA, VASH2, ZNF519, GPR82, SPEF2, SHCBP1L, TP73, C6orf15, LRAT, GART, IFNE,
ADAMTS13, AMHR2, COL22A1, EDNRA, LMBR1, ZNF408, CDH23, RSBN1L, TFAP2E, RXFP3, ALDH3B1, PSPN, GRAMD1A, FEZF1, SYDE1, ABCA9, GPR17, ARHGAP27, GPR101, IGFALS, GLI3, TNFRSF13C, PRELID1, NUBPL, COMMD8,
RASL12, SELP, NKAIN2, C4orf33, RAB31, ANGPT1, NR5A1, TENT5A, ZBTB5, CERS4, DAPL1, ACTRT3, MARCHF3, AVP, DPT, RDH14, TCF21, ACER3, BCAP29, KLHL25, CASP6, CDC42EP2, C14orf39, OR10V1, PRPF19,
SEMA4D, ESR2, ADAM21, PDGFRA, XIRP2, NSG2, ANKRD22, TRH, ERN1, TRHR, DSCAM, GOLGA7, FRMD8, DNAJB9, SIM1, POLDIP3, ADCY10, TBCK, ADRA2A, OR4M1, HMGCLL1, VAX1, APOA5, ECEL1, YOD1,
SYCE3, C5, MOSPD2, ODAPH, NEU2, ARMC2, OIT3

Low expression (202):
CFAP251, OR2C1, GINS3, ZNF780B, BLZF1, ARRDC2, PLEK, DTD2, IRF4, GLYCTK, DHPS, KCNU1, CLEC16A, NRN1L, GBP6, GATA6, SCARF2, PCDHGB1, HYKK, MYSM1, MRO, STAG1, SPTB, OR6B1, HLTF,
SLC22A16, PPP1R14D, MYO1E, GRAMD2A, CLN8, SEPTIN12, UBQLN3, KRT39, MED22, PRAM1, TSLIG3B, ZNF367, CDK5, C2orf76, GPAM, F9, C5orf63, NLRP2, RBIS, LY6G5C, AFF1, SYT5, GLT1D1, POU2F3, FBXO27,
NECAP2, TMPRSS11F, TSPYL5, TBX22, ADTRP, SPECC1, ATP7B, INIP, CSTF1, CLEC5A, CALHM4, AOC3, GFRAL, SH2D4A, BRCC3, LACTB, DNAAF2, SLC6A14, DGKZ, GML, AMBN, DUOXA2, NME8, NCF4, SPIC,
ENDOV, SUCNR1, TIMM21, GPR18, OSM, CEL, GDF9, PPP4R3B, KRT32, ALG1, LRRC14B, METTL21C, TAS1R2, FSIP1, NKAIN3, MAGEB18, C1R, PSD4, PCDHA2, C11orf86, ADGRF2P, RBAK, NAPSA, ERF, ARHGAP30,
BRI3, MOB3C, YEATS4, PGGT1B, C8B, STAB2, NUFIP2, TEX55, LAMTOR3, PILRB, CSNK1G3, REM1, ARHGAP15, KDM4C, RILPL2, CACTIN, CFP, PEX26, ATP10B, CASQ1, ADAM18, OR4B1, PIGO, IL5RA, OR4E2,
PLA2G4B, PCGF5, H3C15, RRAS, TMEM95, ORC6, OXGR1, ABCA6, CYP2R1, H3C8, WFIKKN1, C1orf210, PTEN, STKLD1, BAZ1A, NUFIP1, PRRG1, TESPA1, NFIB, CATSPERD, MUC20, TRIM6, PLA2G2D, PRKAG3, PIBF1,
GRIK4, CCL13, TCF23, HAUS7, BMP5, CCR8, MAGEB5, WDFY2, DDX19A, CA5B, HMGCL, STX19, PTGER3, SHPK, SNX17, ACOT9, TIMD4, TRMT61A, ST6GALNAC2, RNF212, SUCLG2, LRRC3C, WASHC5, COBLL1, CYTH4,
COMMD2, UTP25, TG, MYBPHL, RAB23, PCBD2, KYAT3, FMR1, IPO11, VSIG10, SLC35D4, UBTD2, LDLRAD3, EXOSC1, IQUB, RTN4RL2, FHIP1A, EXOC4, ORC1, IP6K3, DDX49, TRIM10, SMOC2, TAAR6, RNF213,
C12orf71, MEI4
